Phenotype: Aplasia of the 5th metacarpal
Species: Homo sapiens
Database: Human Phenotype Ontology gene annotations
Description: Absence of the fifth long bone of the hand.
Identifier: HP:0010046
Synonyms: Absent 5th long bone of hand; Absent 5th metacarpal
Parent terms: is a Aplasia/Hypoplasia of the 5th metacarpal; is a Aplasia of metacarpal bones

Genes with this phenotype in their diseases (1):
- TBX3 (T-box transcription factor 3): ulnar-mammary syndrome (OMIM:181450, 1/3)
